Organism: Homo sapiens
Source: Enrichr library lncHUB lncRNA Co-Expression
Set type: genes whose expression correlates most with the named gene across public RNA-seq samples
Resource: https://amp.pharm.mssm.edu/lnchub/

Genes (100):
- ACSM4 (acyl-CoA synthetase medium chain family member 4)
- AMY1A (amylase alpha 1A)
- AMY1B (amylase alpha 1B)
- AMY1C (amylase alpha 1C)
- AMY2A (amylase alpha 2A)
- AMY2B (amylase alpha 2B)
- AQP12A (aquaporin 12A)
- AQP12B (aquaporin 12B)
- BANF2 (BANF family member 2)
- BGN (biglycan)
- BMP5 (bone morphogenetic protein 5)
- CASP9 (caspase 9)
- CCDC22 (CCC complex scaffolding subunit CCDC22)
- CDC37 (cell division cycle 37, HSP90 cochaperone)
- CEL (carboxyl ester lipase)
- CELA2A (chymotrypsin like elastase 2A)
- CELA2B (chymotrypsin like elastase 2B)
- CELA3A (chymotrypsin like elastase 3A)
- CELA3B (chymotrypsin like elastase 3B)
- CLPS (colipase)
- CPA1 (carboxypeptidase A1)
- CPA2 (carboxypeptidase A2)
- CTRB1 (chymotrypsinogen B1)
- CTRB2 (chymotrypsinogen B2)
- CTRC (chymotrypsin C)
- CTRL (chymotrypsin like)
- CUZD1 (CUB and zona pellucida like domains 1)
- EIF3G (eukaryotic translation initiation factor 3 subunit G)
- ELK1 (ETS transcription factor ELK1)
- ELN (elastin)
- ERP27 (endoplasmic reticulum protein 27)
- FAM156A (family with sequence similarity 156 member A)
- FAM156B (family with sequence similarity 156 member B)
- FBXO24 (F-box protein 24)
- FDX2 (ferredoxin 2)
- FES (FES proto-oncogene, tyrosine kinase)
- FGD1 (FYVE, RhoGEF and PH domain containing 1)
- FKBP11 (FKBP prolyl isomerase 11)
- FOXR2 (forkhead box R2)
- FTSJ1 (FtsJ RNA 2'-O-methyltransferase 1)
- GP2 (glycoprotein 2)
- GPHA2 (glycoprotein hormone subunit alpha 2)
- GUCA1C (guanylate cyclase activator 1C)
- HSD17B10 (hydroxysteroid 17-beta dehydrogenase 10)
- HSPBP1 (HSPA (Hsp70) binding protein 1)
- IGLON5 (IgLON family member 5)
- IL22RA1 (interleukin 22 receptor subunit alpha 1)
- KCND1 (potassium voltage-gated channel subfamily D member 1)
- KIRREL2 (kirre like nephrin family adhesion molecule 2)
- KRABD4 (KRAB domain containing 4)
- LHX8 (LIM homeobox 8)
- LMF2 (lipase maturation factor 2)
- LSM10 (LSM10, U7 small nuclear RNA associated)
- MAGED1 (MAGE family member D1)
- MAN2B1 (mannosidase alpha class 2B member 1)
- MCRIP1 (MAPK regulated corepressor interacting protein 1)
- MED18 (mediator complex subunit 18)
- MKNK1 (MAPK interacting serine/threonine kinase 1)
- MTX1 (metaxin 1)
- NAA80 (N-alpha-acetyltransferase 80, NatH catalytic subunit)
- NAGPA (N-acetylglucosamine-1-phosphodiester alpha-N-acetylglucosaminidase)
- NWD2 (NACHT and WD repeat domain containing 2)
- ORAI1 (ORAI calcium release-activated calcium modulator 1)
- PCOLCE (procollagen C-endopeptidase enhancer)
- PDIA2 (protein disulfide isomerase family A member 2)
- PLA2G1B (phospholipase A2 group IB)
- PNLDC1 (PARN like ribonuclease domain containing exonuclease 1)
- PNLIP (pancreatic lipase)
- PNLIPRP1 (pancreatic lipase related protein 1)
- PRAF2 (PRA1 domain family member 2)
- PRKCSH (PRKCSH beta subunit of glucosidase II)
- PRSS1 (serine protease 1)
- PRSS2 (serine protease 2)
- PRSS3 (serine protease 3)
- PTF1A (pancreas associated transcription factor 1a)
- RASSF1 (Ras association domain family member 1)
- RBPJL (recombination signal binding protein for immunoglobulin kappa J region like)
- REG3G (regenerating family member 3 gamma)
- RGS19 (regulator of G protein signaling 19)
- RRAGB (Ras related GTP binding B)
- SERPINI2 (serpin family I member 2)
- SH3BGRL3 (SH3 domain binding glutamate rich protein like 3)
- SIPA1 (signal-induced proliferation-associated 1)
- SLC66A1 (solute carrier family 66 member 1)
- SPACA3 (sperm acrosome associated 3)
- SPATA21 (spermatogenesis associated 21)
- SRM (spermidine synthase)
- SSR2 (signal sequence receptor subunit 2)
- SUV39H1 (SUV39H1 histone lysine methyltransferase)
- SYCN (syncollin)
- SZRD1 (SUZ RNA binding domain containing 1)
- TBX19 (T-box transcription factor 19)
- TMED6 (transmembrane p24 trafficking protein 6)
- TMEM52 (transmembrane protein 52)
- TPST2 (tyrosylprotein sulfotransferase 2)
- UBL7 (ubiquitin like 7)
- UXT (ubiquitously expressed prefoldin like chaperone)
- WDR45 (WD repeat domain 45)
- XKR8 (XK related 8)
- ZNF579 (zinc finger protein 579)

Gene list: LINC01635
